Organism: Homo sapiens
Source: Rat Genome Database disease ontology annotations
Evidence codes: EXP inferred from experiment; IAGP association of genotype and phenotype; ISO sequence orthology

Genes annotated directly (4):
- CCL2 (C-C motif chemokine ligand 2): EXP from CTD PMID:18606702
- GJB2 (gap junction protein beta 2): ISO PMID:8612484
- IL6 (interleukin 6): EXP from CTD PMID:20610570
- KCNMB2 (potassium calcium-activated channel subfamily M regulatory beta subunit 2): treatment, IAGP PMID:32371615

Further genes annotated to more specific terms (288):
ABCA4 ABCC2 ABCC8 ABCC9 ABL1 ACADM ACADS ACAN ACTA2 ADAMTS2 AGO2 ALDH18A1 ALMS1 AMER1 ANK2 ARID1B ARSA ASH1L ASS1 ASXL2 ASXL3 ATAD3A ATP1A3 ATP7A ATP7B
ATRX B4GALT7 BCHE BICD2 BLM BRAF C19orf12 CACHD1 CACNA1D CACNA2D2 CAPN1 CARMIL2 CASK CAT CAV1 CBL CC2D2A CD8A CDAN1 CDKL5 CHD2 CHD4 CHD7 CHD8 CHEK2
CHIT1 CHRNB2 CIC CLN5 CLN8 CNTNAP1 COASY COL11A1 COL1A1 COL1A2 COL2A1 COL3A1 COL4A1 COL4A5 COL5A1 COL9A3 CPLANE1 CSF2 CTNNB1 CYP21A2 DDC DDX11 DEPDC5 DHTKD1 DICER1
DLAT DNAH11 DNMT3A DOCK8 DRP2 DYNC1H1 DYNC2I1 DYRK1A DYSF EDA EDN1 EHMT1 ELN EP300 EPS8 ERF FBN1 FDXR FGFR1 FGFR3 FLNA FOXP1 FRMPD4 FTO GAA
GABRG2 GAMT GFI1B GLI2 GNAO1 GNAQ GNAS GNB5 GRIN2A GRIN2B GSTM1 GSTT1 GUCY2C H1-4 HARS1 HPRT1 HSD17B10 IFNAR1 IFNGR2 IFT74 IGHMBP2 IL12A IL13 IL1RAPL1 IL4
INF2 IQSEC2 JAK3 KANK1 KCNA1 KCNT1 KDM5C KIAA1210 KIR3DL2 LOXHD1 LTBP2 LTF LZTR1 MAGEL2 MAN2B1 MAP2K1 MAP2K2 MARS1 MAT1A MATR3 MBL2 MECP2 MED12 MED23 MEFV
MEGF8 MFN2 MICU1 MMP9 MPDZ MSH3 MSH6 MT-ATP6 MT-TA MT-TL1 MTOR MYCN MYH13 MYH9 MYLK NAA15 NDUFS4 NEXMIF NF1 NIPBL NOTCH1 NOTCH2 NPC1 NPR2 NRAS
NSDHL OGDHL OGG1 PACS1 PAPSS1 PCGF2 PCNT PDCD10 PGAP3 PGF PHIP PIEZO2 PIGL PIK3CD PIK3R2 PLAA PLEKHG5 PMS2 POLD1 POLE POMT2 PPP1R3F PPP2R5D PRKCE PRMT7
PRPS1 PTCH1 PTDSS1 PTGS2 PTPN11 PTS PYCR1 PYROXD1 RAB5B RAF1 RECQL4 RHOA RIT1 RPL10 RPL11 RPS6KA3 RTN4IP1 RYR1 RYR3 SAMD9 SARS2 SCAF1 SCN2A SCN4A SCN5A
SCN8A SET SETD5 SGSH SH3BP4 SHANK3 SLC12A1 SLC12A2 SLC22A5 SLC25A12 SLC25A24 SLC26A3 SLC6A1 SLC6A8 SMARCA5 SMS SOD2 SON SOS1 SPG11 SPINK1 SPTAN1 STAT3 STK11 STXBP1
SUCLA2 SYNE4 SYNJ1 SZT2 TBCK TCF4 TCOF1 TERT TGDS TMEM70 TMLHE TNF TNFRSF1A TOPORS TP63 TRIOBP TRNT1 TRPV4 TRPV6 TRRAP TSC1 TUBB4B UGP2 UNC13D UNC45A
USH2A USP9X VARS1 VARS2 VHL VPS13B VRK1 VWF WAC WDR81 WHRN WWOX ZNF292

Disease: Premature Obstetric Labor
Onset of OBSTETRIC LABOR before term (TERM BIRTH) but usually after the FETUS has become viable. In humans, it occurs sometime during the 29th through 38th week of PREGNANCY. TOCOLYSIS inhibits premature labor and can prevent the BIRTH of premature infants (INFANT, PREMATURE).
Identifier: DOID:9002633
Synonyms: Premature Labor; Preterm Labor
Parent terms: is a Obstetric Labor Complications
Child terms with annotated genes: Premature Birth (289)
